Organism: Homo sapiens
Source: MSigDB 2026.2.Hs, Human Phenotype Ontology

Members (11):
- AIP (AHR interacting HSP90 co-chaperone)
- BMP6 (bone morphogenetic protein 6)
- CDH23 (cadherin related 23)
- CDKN1B (cyclin dependent kinase inhibitor 1B)
- CDKN2B (cyclin dependent kinase inhibitor 2B)
- FSHB (follicle stimulating hormone subunit beta)
- GPR101 (G protein-coupled receptor 101)
- HFE (homeostatic iron regulator)
- MEN1 (menin 1)
- NR0B1 (nuclear receptor subfamily 0 group B member 1)
- TRANK1 (tetratricopeptide repeat and ankyrin repeat containing 1)

Set: HP_DECREASED_LIBIDO
Decreased libido. Decreased sexual desire. []
Exact source: HP:0046504
